DLX2
Mus musculus, Enrichr library JASPAR PWM Mouse 2025

Set type: genes with a predicted binding motif of a transcription factor near the promoter
Resource: https://jaspar.elixir.no/

Genes (1046):
Tmem167, Pcdhga3, Dzank1, Diaph2, Smco2, Tefm, Sycp3, Sgcg, Mgam2-ps, Sh2d1b1, Ces1g, Gal3st3, SERPINA3, Acbd7, Slc17a5, Grid2, Siah3, Scpppq1, Smndc1, Rpl36al, Lrif1, Prtg, KRTAP5-11, Terf2, Agr2,
RBMY1D, Mageb6-ps, Or2ag2, ACSM2B, Ptprr, Or52b2, Nqo1, Sco2, Potefam1, Slc10a2, Or4k15, Dnah5, Aldh1a1, OR51C1, Fyb2, Stk11, Styx, Sec23ip, Smox, Nectin4, Or4a15, Rnf128, Brms1l, Actbl2, Cmtr2,
Smim15, Polk, Vps25, Cep295nl, Triap1, Dkk4, Aga, Dcph1, Sec62, Phyhipl, Or10d3, Adck1, Or56b1, Pfkm, Lpar6, Top2a, Ccdc174, Taf7, Oosp2, Cd320, Mrps33, Per1, Rgs18, Zfp711, Eci2,
Tmem160, Nhlh2, Tas2r142-ps5, Clec2d, Hdac2, Cxcr1, Clpx, Sirpb1a, Zkscan1, Mageb16, Surf6, Wnt11, Or2w1, Fpr2, Lpin2, Rbm44, Rmnd1, Or3a1, Tas2r146-ps1, Ccnc, Rlig1, Lnx1, Or4k2, Cnnm1, Fgf13,
Klrb1, Hoxc11, Plscr1, Actl9, Fem1c, OR2T7, Spata9, Spcs3, Adora3, Mrgprx1, Cwc22, Jpt2, Tmem106b, Nek4, Gpr18, Slc9a4, Mlh3, Nipsnap3a, Orm2, Pmel, Ceacam18, Il22, Mtcl3, Il23r, Dok7,
Kcnj3, PRAMEF7, Ebf2, SERPINB3, Asdurf, Or5i1, Alg8, Wac, Ear3, Ddx55, ZNF274, Gstm1, Tatdn2, Cspg5, Alyref, A1cf, Txnl4b, Or4c12, Slc6a9, SPATA31F1, Mapre2, Fgf10, Hax1, Lyzl6, Msantd5,
Or8u3, Mettl9, Atp6v0d2, Slc6a20b, Tmem213, Mapk14, Asb4, Slitrk1, Sult1e1, Nup160, Klhl24, TAS2R14, Klhdc1, Spink5, Serpinb2, Spam1, Pcdhb4, Selenoi, OR14A2, Trp53rkb, Sh3bgrl, Cops2, Ntn1, Tceal6, Or5d3,
Dcakd, Trappc3l, Malsu1, Aldh3a1, Aadacl4, Dsg1a, Hirip3, OR5K4, Tmem74, Fbxo46, Rsph10b, Trit1, Zfhx3, Akap13, Maob, Commd5, BOLA2B, Stx19, Pcdhga4, Kcne4, LILRB5, Hspa9, Penk, Kdm4c, Tgfbrap1,
Capsl, Crisp3, Ecd, Rcbtb2, Ugt1a6a, Myo1e, Or6b3, Nat8, Ext2, Supt4a, Acod1, Sec61g, Kcnj13, Pierce2, Otud6b, OR5M1, Agbl4, Prr11, Lactbl1, Fzd2, ZNF597, Or8d2, Bpifa1, Tctn1, Cd55,
Dennd4a, Lmf1, Ell2, Myrfl, Ankrd37, Psma8, Ntaq1, Rnf150, TCL1B, Cyb5b, FAM9B, Or4b1, Crispld1, Cpsf6, Esf1, Naa20, Rag2, Mrpl35, FAM90A19, CYP4F8, Acadl, Acsm1, Birc6, Tm9sf4, Ccnb2,
Ptgr2, Atp6v1h, Or52n2, Gp2, Tectb, Chrm2, Mogat1, Catsperh, Klb, KRTAP4-12, Mmut, Spata31g1, Dthd1, Dcn, OR4X2, SLCO6A1, Tmprss6, Lbx2, Or8d1, Taf9, Hoxa3, Hnmt, Scn2a, Washc3, Galm,
Defa6, Or10x1, Cpap, Cd300lf, Sulf1, Prkab1, Pls1, Endov, Chd4, Nkx1-1, Klrc1, DEFB105B, Cep44, Ap4s1, Prl, Tmem275, Rbbp5, C4bp, OR5AC2, Fbxw20, Taf5, SPIN2B, Trat1, Dnmt3a, Rnf7,
OR8K5, Pank4, Crls1, OR4C6, Prss58, Mia, Dcx, Tmem260, CES2, Nfx1, Or5m11, Elof1, Elac1, Tfec, Nrde2, Or4k5, OR5W2, Smco1, Mug2, Or52r1, Mrnip, Glyat, Serpinb9, Tfdp2, Nr4a2,
Hectd3, Or2l13, Spmip11, Itga10, Gclc, Tafa1, Ddx3y, Or2a12, Vpreb1a, Sult2a1, Armcx1, Nmt1, Lama2, Or56a3, Cplx4, Otx2, Pbld1, Lsm14a, Fam50b, Or5b12, Bpifc, Rngtt, Hoxb4, Sall3, Tent5d,
Casp1, Krt33a, Dhrs3, PPP1R2B, Ssbp3, Fancl, Bacc1, Or4f17, Cnpy4, DEFB110, CCL21, REG1A, Angel2, Or51a7, Panx1, OR7E24, Pzp2, Creb5, Or2v2, Tspyl4, Or6k2, Or5al1, Oxnad1, Lrrc39, Or5d18,
Spata7, Or8a1, Cdh12, Ifit3, Proc, KRTAP10-11, H2bc13, H4C15, Cryl1, Zxdc, Tpbg, Rpl28, Gatb, Or5an1, GOLGA8G, Cdk19, Spop, Lhfpl7, Cox17, ZNF780A, Cpa2, Med30, Capza1, Nox4, Tlr8,
Lmntd2, Pax9, Neb, Nsfl1c, Lhfpl3, Rasl11a, VN1R4, Tmeff2, Eif4e, Col11a2, Samsn1, OR2A1, Dtd1, Or6c6, Ccdc172, Pno1, Eif1ax, Zc3h12b, Lmln, Or10c1, Dpt, Atp11b, Hcfc1r1, Dcaf17, Mterf2,
Plpp1, Trim31, Bcl11b, KRTAP4-3, Tmco2, Ypel1, M1ap, Tekt5, Fjx1, Atp5f1b, Tfeb, SLC22A9, Adh7, Dars2, Zfpl1, Kif2a, Dlgap1, Sumf1, Chga, Cd200r1, Elmod3, Necap1, OR2T5, Dnaaf3, Flg2,
Eif2d, LY6S, Ccdc201, Ap5m1, Cox16, Rhou, Mtmr2, Ifi211, Atp5mc2, Rpp40, Clptm1, Cdh19, Med4, Or11h4, Mrps35, Sap18, Tbce, OR5T2, Olr1, Phex, Or5d14, Ifna7, Aifm2, TCP10L, Rtf1,
OR8G5, Ppp4r3c1, Vldlr, Il17d, Mrpl41, Zfp212, Plppr2, Hmox2, Arhgef33, Ms4a8a, Selenbp1, OR5L1, Ercc5, Lipm, Nfia, Mmp12, Or10w1, Or4d10, ZNF334, L3mbtl1, Errfi1, Zfp69, Or4l1, Fdcsp, Arsj,
Tet3, Or6c74, Abcd2, Magea10, Zfp536, OR13C8, Il12b, Pcdh9, Fchsd2, Il7r, Pik3c2g, Zfp775, Chchd3, Pfkfb1, Cars2, Sgcz, Osgepl1, Dpy30, Flrt2, Gzmb, Chrna5, Pnisr, Ddx18, Or8k1, Or51f1,
ZNF839, Zfp37, ZNF233, Alpk1, Or10g6, Mef2c, Bcl2a1a, Xrcc6, Krt20, Med27, Csta1, H2al3, Gatc, Tmem232, OR4C46, Angptl3, Dmap1, Or4a47, Tubb4a, Prps1l1, Lmbrd1, Vegfd, Tfap2b, OR4F29, Eya1,
Or10z1, Nudt21, Rbm24, Gdi2, Pigc, Elavl4, Mok, Or2t35, Tfrc, Hormad2, Gjb2, Ppp1r17, Stk24, Gnat3, KHDC1L, Wdr44, Dync1i2, Mylk3, VN1R5, Dmrt1, Kcnip3, Etv3, Pla2g4c, Dnaja1, Clk4,
Frk, Sppl2a, Pot1a, Actr8, OR8H3, Chi3l1, Hikeshi, Mrtfb, Cd3e, Or2h1, Cul2, Tmprss11e, Snx19, Serpinb6a, Bcl2l15, Strn4, Mylk, Plin1, ERVFRD-1, Rcor1, H2ab2, Snapc1, Ugt2a2, Prkag2, Pate3,
Agtr1a, Ireb2, Sgpp2, Ogfod1, Stx8, Serpini2, Rhbdf2, Krtap15-1, Lsm10, Wdr82, Mocs1, Ypel5, OR5T3, Cs, Krtap5-2, Nalcn, Ankrd22, Lman1, Ppp1r1c, OR4C16, Ptrhd1, G2e3, H2bc4, Or5b3, Hnf1a,
Kynu, Akr1b10, Spry1, Parp16, Or8k3, Ptch2, Nek2, Pnrc1, Calhm5, Psmb4, Blvra, Or2d3, Ska1, Rela, Ddi1, Sema3a, Fbxl5, OR10H2, Atoh7, Or5m3, Aadacl2, Rhog, Vsnl1, Dctn2, Oas1b,
DEFB130B, Ddx54, Uba3, Alkal1, Pth2r, Emilin1, Insig2, Ibsp, Slc17a3, Sp9, Trim43b, Slc25a30, Csrnp3, Unc80, Mfap1a, Fmo1, Mtfr2, ZNF724, Qpct, Ankrd44, Trmt13, Ms4a7, Or52a5, Iqcj, Med19,
Ing1, Rsl1d1, Bst2, OR12D3, Tmem69, Cenpw, CYP3A5, Or51s1, Usp44, Ripply2, Or10s1, Rtca, Rpl15, Rpl29, Chodl, Pde1a, Adcy8, SLFN12L, Fyb1, Cep43, TAS2R13, Cldn20, Pcdhb5, Cabs1, Or4e1,
Fam43a, Ttc4, Or2y1, Map3k4, D2hgdh, Skida1, Or6c70, Tmem225, Or13j1, Pgc, Mmp25, Qars1, Tm4sf19, Acot1, Capn6, Cyp19a1, Idi1, Ift74, Ccdc17, Or2f2, Retsat, Hnrnpc, Slc25a17, CYP2A7, Xcl1,
ZNF429, Tasp1, OR10AG1, Tnr, Nuak2, Selenot, Or6c3, Tnfsf15, OR5H15, Pcdha9, Mcts1, Stk31, Rplp1, Pgap1, Ccr1, Or10q1, Zfp804a, REG1B, Or10ad1, Ipmk, KRTAP13-3, Wdr27, Hc, Dym, Cracd,
Rps14, Dmd, Ehbp1, FAM236B, Adarb2, SLCO1A2, Liph, Or6c76, Hao1, ZNF34, Ubxn11, OR2A2, Dnai3, Or10g9, Cask, Ms4a1, Nlrp14, OR5K2, Spink6, OR2AP1, Ing4, Lpar4, Reps1, Anxa10, Or52n4,
Hdgf, Chchd4, Kitl, Or6b1, Nt5c3, Sos1, Ccnt1, Fuz, Or52e2, SSX4B, Or10v1, Mapkap1, MBD3L5, Or1j1, Cerkl, Fhit, Mapk3, Fasn, Arl13b, Dusp28, Gfral, Pld3, M6pr, Spink7, Homer1,
Slc15a2, Hexim2, Pcdhga12, Neurod1, Dcun1d1, Ntng2, Trim66, Krtap11-1, Thoc1, Spata13, Igsf1, Rmp64, Alas2, Mtpap, Trem1, CLDN34, Agtrap, Rnf138, Or8b12, Esrrg, Hmgxb4, OR5P2, Riok3, Htr3b, Or10a3,
Ccpg1, Aspa, Or5k3, Hey2, Cort, Pkd2l2, Zdhhc13, Crtc1, Mat2b, OR8G3, Prepl, Trim29, Cldnd1, Pole2, Apbb1ip, Dph6, SPINK9, Ctf1, Parp4, OR2AK2, Sirt7, Vstm2a, Or8i2, Cdh9, Havcr1,
Mrpl50, Zfp800, Cnga1, Drgx, Lbx1, Pm20d1, Hsd3b1, Qrfpr, Srms, Rabepk, Syt3, Tor1aip2, Bub3, Cetn2, Rnf6, Rpp38, Cd83, Tmigd3, Dtna, Klhl31, Ccdc198, Knl1, Chd9, Mageb5, Spag17,
Kcnc3, Tinagl1, Gsdmc, Erc2, Pcdha11, Spatc1, Cdc5l, Btf3l4, Cdc42se1, Mstn, Mid1ip1, Epgn, Fmn2, Fam149b, Cxxc4, Fetub, Ppt1, Olfm4, Syndig1, Cdca5, Fry, Arhgap36, MS4A6A, Cks2, Rita1,
CNTNAP3C, Catsperb, Ddo, Rlbp1, Mmp13, Nop10, SLCO1B1, Dlx1, Mknk2, Frmpd4, METTL2B, Borcs5, Dppa2, Cpne2, Thap2, Nme7, Ephx4, Chia1, DEFB116, Taf6, TAS2R10, CLEC4C, Vxn, Rdh16, Art4,
Ska2, Fcer2a, Abtb3, OR4C45, Rbm8a, Gc, Pde6c, Golgb1, Fshb, Lyve1, Tmbim1, Ndufaf5, Ilf2, KRTAP4-5, Rbmxl1, Pcdha4, DEFB4B, OR7G2, Fabp2, LOC112694756, Nsdhl, Angptl1, Or6c2, Or4c15, GNG5B,
Dhx38, S100z, Or6c1, Insyn2b, Ppm1k, Stk4, Maml2, Cacybp, Or4c11, KIAA0408, Immp2l, OR4A16, Or1n1, PRR23B, Pnkd, Mta2, Plaa, Psmb7, Gramd1c, P2ry14, C2cd5, Pkhd1l1, Spata46, Fbxo8, Or4k1,
Rragc, Tac2, Ubr3, OR2AJ1, OR14C36, Axdnd1, Hmg20a, Plpp3, SLC60A2, Nlrp4e, DNAH7, Ttl, Xbp1, Trdn, Zfp652, TAAR8, Abhd12b, Mmp27, Smim40, Cdk14, Pcdhb3, Sft2d1, Kbtbd7, Ermn, Pitpnm1,
Med18, SERPINA1, Id2, Sqor, Upf3b, Fam228b, Stk25, RNF113A, Or9g4, Lurap1l, OR7D4, Nlrp9b, ISOC2, Usp11, OR7G1, Mycbp2, Trim44, Nup210l, Dbr1, TAS2R7, Prss2, Irgm1, Selenop, Jkamp, Faim,
Sh3d19, Pkig, Dmtf1, Slc24a4, Cpa1, Ifit1bl2, Patl1, Spata25, Wdr1, Cdk4, Cetn3, Paqr3, Tlr4, Il2, Clec12a, Zc3h7b, Apom, E2f4, Srfbp1, Cep135, Them4
